# Post-Streptococcal Neurologic Disorders

Organism: Homo sapiens
Source: Enrichr library Rare Diseases AutoRIF Gene Lists
Set type: genes associated with a disease
Resource: https://amp.pharm.mssm.edu/geneshot/

Genes (15):
- BAD (BCL2 associated agonist of cell death)
- C3 (complement C3)
- CAST (calpastatin)
- CD28 (CD28 molecule)
- CD4 (CD4 molecule)
- CD69 (CD69 molecule)
- GFAP (glial fibrillary acidic protein)
- GPI (glucose-6-phosphate isomerase)
- MAL (mal, T cell differentiation protein (MAL blood group))
- MAP2 (microtubule associated protein 2)
- NLK (nemo like kinase)
- PDC (phosducin)
- PRKN (parkin RBR E3 ubiquitin protein ligase)
- SRI (sorcin)
- TNF (tumor necrosis factor)
